Organism: Arabidopsis thaliana
Source: Gene Ontology annotations
Aspect: biological process
Evidence codes: IBA biological aspect of ancestor; IDA direct assay; IEA electronic annotation; IEP expression pattern; IMP mutant phenotype; NAS non-traceable author statement; TAS traceable author statement

Genes annotated directly (54):
- LHCA3 (PSI type III chlorophyll a/b-binding protein): involved in, IEP PMID:15356385; IBA
- CRY1 (cryptochrome 1): involved in, IMP PMID:22786870
- SEP1: acts upstream of or within, IEP PMID:10725357
- RPL23AA (ribosomal protein L23AA): acts upstream of or within, IEP PMID:18566829 | involved in, IEA
- KAT2 (potassium channel KAT1-like protein): acts upstream of or within, IMP PMID:18367672
- AT3G22690 (LOW protein: PPR containing-like protein): acts upstream of or within, IMP PMID:29123092
- LHCB2.1 (photosystem II light harvesting complex protein 2.1): involved in, IEP PMID:23598180; IBA
- NSI (nuclear shuttle interacting): involved in, IEP PMID:29770489; IMP PMID:29770489
- KEA3 (K+ efflux antiporter 3): involved in, IMP PMID:27335350
- MYB29 (myb domain protein 29): acts upstream of or within, IDA PMID:28167700; IMP PMID:28167700
- SR45a (RNA-binding (RRM/RBD/RNP motifs) family protein): acts upstream of or within, IMP PMID:21862516
- AT4G26555 (FKBP-like peptidyl-prolyl cis-trans isomerase family protein): acts upstream of or within, IMP PMID:24124981
- PHS1: acts upstream of or within, IMP PMID:20580123
- ATH13 (ABC2 homolog 13): involved in, IMP PMID:18390807
- ERF6 (ethylene responsive element binding factor 6): acts upstream of or within, IMP PMID:23300166
- ROF1 (rotamase FKBP 1): involved in, IEP PMID:37947266
- IM (Alternative oxidase family protein): acts upstream of or within, TAS PMID:9878631
- CHL (chloroplastic lipocalin): involved in, IEP PMID:19674405; IMP PMID:23837879
- HSP101 (heat shock protein 101): involved in, IEP PMID:37947266
- LHCB2.2 (photosystem II light harvesting complex protein 2.2): involved in, IEP PMID:23598180; IBA
- PGR5 (proton gradient regulation 5): acts upstream of or within, IMP PMID:18663471 | involved in, IEA
- LHCB2.3 (photosystem II light harvesting complex protein 2.3): involved in, IEP PMID:23598180; IBA
- TIL (temperature-induced lipocalin): involved in, IMP PMID:23837879
- MT1A (metallothionein 1A): acts upstream of or within, IEP PMID:11683875
- NAC2 (NAC domain containing protein 2): acts upstream of or within, IEP PMID:19887540
- OHP (one helix protein): acts upstream of or within, IEP PMID:10794534 | involved in, IEP PMID:29438089
- VTE1 (tocopherol cyclase, chloroplast / vitamin E deficient 1 (VTE1) / sucrose export defective 1 (SXD1)): acts upstream of or within, IEP PMID:15665245
- ANK6 (Ankyrin repeat family protein): involved in, IMP PMID:21395597
- LBD31 (LOB domain-containing protein 31): involved in, IEP PMID:41385636
- STZ (salt tolerance zinc finger): acts upstream of or within, IEP PMID:18156220
- AT1G05140 (Peptidase M50 family protein): involved in, IEP PMID:40872207
- PDIL1-2 (PDI-like 1-2): acts upstream of or within, IEP PMID:24684167
- AT3G02790 (zinc finger (C2H2 type) family protein): involved in, IEP PMID:24151292; IMP PMID:27813110
- LOX3 (lipoxygenase 3): involved in, IEP PMID:18156220
- AT2G42080 (Chaperone DnaJ-domain superfamily protein): acts upstream of or within, IMP PMID:23494613
- ERD7 (Senescence/dehydration-associated protein-like protein): acts upstream of or within, IEP PMID:12785063
- AT5G61510 (GroES-like zinc-binding alcohol dehydrogenase family protein): acts upstream of or within, IEP PMID:18212028
- MYB30 (myb domain protein 30): acts upstream of or within, IMP PMID:32699028
- FdC1 (2Fe-2S ferredoxin-like superfamily protein): involved in, IEP PMID:20966083
- LHCA2 (photosystem I light harvesting complex protein): involved in, IEP PMID:15356385; IBA
- SAC9 (sacI homology domain-containing protein / WW domain-containing protein): acts upstream of or within, NAS PMID:15923324
- LHCA4 (light-harvesting chlorophyll-protein complex I subunit A4): involved in, IEP PMID:15356385; IBA
- CAO (chloroplast signal recognition particle component (CAO)): acts upstream of or within, IEP PMID:15659446
- RPL23AB (ribosomal protein L23AB): acts upstream of or within, IEP PMID:18566829 | involved in, IEA
- LHCA1 (chlorophyll a-b binding protein 6): involved in, IEP PMID:15356385; IBA
- COR15A (cold-regulated 15a): involved in, IEP PMID:12785063
- ERD15 (dehydration-induced protein (ERD15)): acts upstream of or within, IMP PMID:10664126; IEP PMID:11683875
- ACT2 (actin 2): acts upstream of or within, IEP PMID:11683875
- AT1G79600 (Protein kinase superfamily protein): involved in, IMP PMID:23632854
- ZKT (protein containing PDZ domain, a K-box domain, and a TPR region): involved in, IMP PMID:25587003
- Lhca5 (photosystem I light harvesting complex protein 5): involved in, IEP PMID:15356385; IBA
- LEA14 (Late embryogenesis abundant protein): acts upstream of or within, IEP PMID:11683875
- LHCB3 (light-harvesting chlorophyll B-binding protein 3): involved in, IEP PMID:16170635; IEP PMID:23274453; IEP PMID:23598180; IBA
- GolS1 (galactinol synthase 1): involved in, IEP PMID:37947266

Genes annotated directly: involved in, IBA (10):
- AT1G76570 (Chlorophyll A-B binding family protein)
- CAB1 (chlorophyll A/B binding protein 1)
- CAB2 (chlorophyll A/B-binding protein 2)
- CAB3 (chlorophyll A/B binding protein 3)
- LHB1B2 (photosystem II light harvesting complex protein B1B2)
- Lhca6 (PSI type II chlorophyll a/b-binding protein (Lhca2*1))
- LHCB4.1 (light harvesting complex photosystem II)
- LHCB4.2 (light harvesting complex photosystem II)
- LHCB4.3 (light harvesting complex photosystem II)
- LHCB5 (light harvesting complex of photosystem II 5)

Shown not to apply (2):
- FTSH11 (FTSH protease 11): involved in, IMP PMID:16972866
- OWL1 (DNAJ heat shock N-terminal domain-containing protein): involved in, IMP PMID:19808946

Further genes annotated to more specific terms (16):
FAD5, FAD6, PSBO1, PHR1, PSBY, FIB, VAR2, SEP2, ELIP2, CSD3, ELIP1, AT1G02330, ABI2, DEG7, PSBO2, VAR1

GO term: response to high light intensity
Any process that results in a change in state or activity of a cell or an organism (in terms of movement, secretion, enzyme production, gene expression, etc.) as a result of a high light intensity stimulus.
Identifier: GO:0009644
Parent terms: is a response to light intensity
Child terms with annotated genes: photoinhibition (11); response to high fluence blue light stimulus by blue high-fluence system (1); cellular response to high light intensity (6)
